cell adhesion molecule binding
Nakaseomyces glabratus CBS 138, Gene Ontology annotations

Binding to a cell adhesion molecule.

Identifier: GO:0050839
Synonyms: CAM binding
Parent terms: is a protein binding
Aspect: molecular function
Evidence codes: IDA direct assay; IMP mutant phenotype

Genes annotated directly (3):
- AWP14: enables, IDA PMID:34869084
- EPA1 (EPA1): enables, IDA PMID:12406223; IMP PMID:12406223; IDA PMID:22225518
- EPA3 (EPA3): enables, IMP PMID:30348666
